Gene set: Aristolochic Acid Nephropathy
Species: Homo sapiens
Database: Harmonizome dataset DisGeNET Gene-Disease Associations
Link: https://www.disgenet.org/browser/0/1/0/C4049993
Set type: disease
Association: gene-disease associations curated from genetic association studies
Measurement: genetic association by data aggregation from genome-wide association and other genetic association studies

Genes (45):
ABCB1, ACE, ALB, APOL1, AQP1, C3AR1, CASP1, CRISP2, CRP, GNMT, GSTA1, GSTM1, GSTT1, GTF2IRD1, HSPG2, IL22, KCNK5, LIPA, MECP2, NAGLU, NBAS, NCK1, NLRP3, NQO1, NRK,
OGA, PRSS55, PTEN, SCN7A, SDC4, SLIT2, SMAD3, SMN1, SMN2, SPZ1, SYNM, TBC1D9, TFPI, TGFB1, TGM2, THBS1, TP53, TWIST1, UTS2, VEGFA
